Organism: Homo sapiens
Source: Enrichr library Disease Signatures from GEO down 2014
Set type: genes differentially expressed in disease samples or models against controls
Resource: http://www.ncbi.nlm.nih.gov/geo/

Genes (300):
ABAT, ABCC5, ACAD8, ACAP3, ACSS1, ACTG1, AGPAT4, AIFM3, ALG14, ANKRD37, AP3D1, APLF, APOF, ARF3, ARHGAP18, ARHGEF4, ARHGEF7, ARL8A, ARMC3, ARRDC4, ASB1, ASRGL1, ASXL1, ATP1B2, ATP6V1G1,
ATRNL1, BCL2L11, BCR, BRS3, C11orf52, C14orf119, C14orf39, C2CD2, C8orf48, CACFD1, CACNG7, CBX6, CCDC127, CCDC157, CCDC38, CD200R1, CD53, CD93, CDC26, CDKL1, CDKL2, CDON, CELF4, CENPA, CENPO,
CLEC4M, CMAS, CNNM3, CNPY4, CNTROB, COX7A2L, CPLX3, CRCP, CRISPLD1, CRISPLD2, CSMD3, CTDSPL, CTTNBP2NL, CYP19A1, CYP24A1, CYP27A1, DDR2, DDX19B, DEPDC5, DIRAS2, DNAAF6, DNAI2, DNAJC28, DONSON, DRC8,
EEF2K, EFNB3, EGFR, EIF2AK3, ENKUR, ENOX1, ENTPD5, EPB41L4B, EPHB6, ERAS, ERCC4, FAHD2B, FAM114A1, FAM117B, FBXL21P, FH, FIBP, FNTA, FUOM, FUT4, GABBR1, GABRA3, GAD1, GALNT11, GALNT4,
GATA5, GFOD1, GPR146, GRB7, GRIA3, GRIPAP1, GSN, GSTM5, GTSF1, H1-0, H2BC7, HCRTR2, HDAC11, HELB, HEPH, HHIP, HOATZ, HOXC8, HP1BP3, HS3ST3B1, IGF2BP3, IKBIP, IL1R1, ITM2B, ITPRIPL2,
KBTBD11, KCNAB3, KCNH5, KCNJ1, KCNK13, KCNT2, KCTD11, KCTD2, KIAA1217, KLC2, KLHDC10, KLHL17, KLHL8, KREMEN1, KRT17, KRT39, L1CAM, LASP1, LIFR, LMLN, LMNB1, LOXL3, LRRC69, LRRC8C, MAGEE1,
MAP3K9, MATN2, MBOAT7, MEGF11, MEIOB, MKKS, MKRN3, MMP11, MPRIP, MYL12A, MYO1B, MYT1L, NCALD, NEK6, NIPAL3, NMRK2, NR2F2, OSBPL3, PADI2, PAIP2B, PAK1, PAX7, PCBP4, PCNX1, PCP2,
PDGFD, PER2, PFKFB2, PHACTR2, PHC1, PHF7, PIANP, PLCG1, PLEKHA2, PLG, PLXDC2, PLXNA4, PNCK, POC5, POFUT1, PPM1L, PPP1R15B, PPP1R42, PRMT2, PTGER4, PTGR2, PTTG1IP, PYGL, RAB11FIP5, RAB31,
RAB9B, RAC1, RACGAP1, RAI14, RAI2, RAP2A, RCAN3, RFLNB, RHOBTB1, RNASE4, RND3, RNF121, RNF144A, RNF152, RNF181, RPL3, RPRD1B, SCGN, SCN3A, SCN3B, SDC1, SDR42E1, SEC22A, SEC22C, SEPTIN3,
SFT2D2, SFXN5, SH3PXD2A, SH3YL1, SIKE1, SLC12A5, SLC15A1, SLC16A10, SLC2A3, SLC35D2, SLC38A1, SLC49A4, SLC4A8, SLC7A14, SLC9A9, SMS, SMYD1, SORD, SORT1, SPATA21, SPRED3, ST3GAL5, STEAP4, STK24, SYTL4,
TACR3, TBC1D7, TCEAL1, TCEAL8, TEX44, TFDP2, TGFA, TGFB2, TIMP2, TJP2, TMEM107, TMEM161A, TMEM43, TMPRSS2, TMT1A, TMTC4, TOLLIP, TPRG1L, TPSG1, TRIB1, TRIM68, TRIM71, TRPM4, TRUB2, TSC22D1,
UAP1L1, UBE4B, UGGT1, UGT8, ULK2, UNC5CL, VAMP3, VASH1, VASH2, VAT1, VEGFC, VWF, WBP2NL, WDR90, XPO7, XPOT, ZCCHC24, ZNF106, ZNF235, ZNF286A, ZNF395, ZNF467, ZNF512B, ZNF518B, ZNRF2

Gene list: Influenza GSE3203
Study: GSE3203
